GO term: urea transmembrane transport
Species: Aspergillus nidulans FGSC A4
Database: Gene Ontology annotations
Description: The process in which urea, the water-soluble compound H2N-CO-NH2, is transported from one side of a membrane to the other by means of some agent such as a transporter or pore.
Identifier: GO:0071918
Synonyms: urea membrane transport
Parent terms: is a urea transport; is a transmembrane transport
Aspect: biological process
Evidence codes: IEA electronic annotation

Genes annotated directly: involved in, IEA (4):
- ANIA_00418 (urea transporter ureA)
- ANIA_02598 (sodium:solute symporter family protein)
- ANIA_07373 (sodium:solute symporter family protein)
- ANIA_07557 (sodium:solute symporter family protein)
